# regulation of translation in response to endoplasmic reticulum stress

Organism: Gallus gallus
Source: Gene Ontology annotations
Aspect: biological process
Evidence codes: IEA electronic annotation

Modulation of the frequency, rate or extent of translation as a result of endoplasmic reticulum stress.

Genes annotated directly (1):
- EIF2S1 (eukaryotic translation initiation factor 2 subunit alpha): involved in, IEA

Further genes annotated to more specific terms (4):
DNAJC3, EIF4G1, NCK1, SESN2

Identifier: GO:0036490
Synonyms: regulation of translation in response to ER stress
Parent terms: is a regulation of translation in response to stress; part of response to endoplasmic reticulum stress
Child terms with annotated genes: regulation of translation initiation in response to endoplasmic reticulum stress (2); positive regulation of translation in response to endoplasmic reticulum stress (3); negative regulation of translation in response to endoplasmic reticulum stress (1)
